Transcription factor: RAG1 (recombination activating 1)
Species: Homo sapiens
Database: ChEA3 tissue library, circulatory
Content: genes co-expressed with the factor in samples of this tissue

Co-expressed genes (300):
RP11-15H20.8 RAB6D CTD-2515H24.1 BMS1P11 GAL CDC42P4 RPL21P121 PAICSP1 BMS1P13 AL590762.6 CYP4F62P ZNF726 RP11-255B23.1 GPR61 SUMO1P2 CTD-2060C23.1 CDC42P3 CTD-2325K12.1 ARL6IP1P1 SLC25A51P3 RP11-292B8.2 SETP16 CBX1P1 BMS1P9 RP11-428P16.3
SCGB2A2 BUB1B-PAK6 RP11-40G16.1 CRB2 GPX1P2 OSTCP1 PAK5 AC018463.4 LANCL3 CTC-512J14.7 RP11-613F7.1 VAX1 SETP9 NPM1P11 AC009065.1 USP12PX KHDRBS2 NUTF2P2 PP2D1 SETP4 MTND6P3 AC136616.1 RPL31P58 RP11-244N20.7 ACTBP7
FSCN1P1 RPL7P20 PPP1R27 RP11-290L1.4 ZNF962P RP11-730G20.2 CLEC4C SEC14L3 RBMY2FP RP11-8J23.1 FOXI2 SLC10A1 ACTBP9 RPSAP26 ACTBP11 RP11-849F2.10 RAP2B AC069282.6 RP11-244J10.1 ZFP2 APOF RP11-324H7.1 GLRA1 RAB39A DPPA2
KNG1 GCNT7 AL356289.1 RPL21P127 CTD-2290C23.2 ACTG1P21 HNRNPKP3 RP5-961K14.2 THAP10 AGBL2 CTD-3105H18.14 RLIMP2 AC016582.2 CDC27P1 ASXL3 TMEM150B CPHL1P C19orf67 RUNDC3B AC083899.1 TERB2 FERP1 C20orf144 RP11-43P5.1 RP11-12M9.4
ACTBP8 AC004692.5 RPS11P6 NBEAP1 TCAM1P MTND4P30 FGD5P1 FAM9B CDK7P1 RP11-428G5.7 MEI4 ACTBP2 ARL5C TM4SF20 MTCO1P53 ZNF90P3 AC002310.17 AC069542.1 RP11-365F18.3 CCNI2 NHSL1 LRTM3 RP11-350G24.2 USP29 RP11-1223D19.2
ERC2 ADARB2 OR1AB1P DUS4L NCR1 EIF5AL1 AC138517.6 PSMD4P1 GPRASP3 BOLA2P2 RP11-680E19.1 MTA2 MYLK4 CTD-2192J16.17 ESRRB RP11-889L3.1 SIGLEC14 PRLHR OR7E162P TUNAR DDX52 ADAM17 PHF7 RPS12P26 TAFA2
SPC24 FAR2P1 CTD-2583A14.10 DMRTA1 SERPINB9 GOLGA6L6 TUBAP2 HARBI1 FAM110B IL12B GABBR2 TMEM69 SLAIN1 PNPO HSPB9 ZNF285 GPX1P1 AGBL3 RP1-190J20.2 PCSK2 NKPD1 HMGA1P1 DCAKD POTEI ITPRIPL1
RP11-451G4.2 DLK2 ASB9 LRRD1 TTLL2 RP11-266I3.1 OTUD6A WNK3 RNF222 HOMEZ BCL10 WDR36 SMPDL3B SHC1P2 GLB1L2 LRTM1 ANKRD36BP1 GSTZ1 KCNIP4 MAX ARF6 RP11-24B13.2 RASSF3 PPM1N MTFMT
IQCK ZNF280C GALNT9 RP11-462B18.1 SHISA2 ADH6 RPS13P2 CEPT1 MTND1P10 MOCS3 FUT1 VSIG10 COA6 CHST9 TUSC1 RPS3AP46 SWSAP1 NPAP1P2 PDGFA RP11-354K4.1 FAM234B RP11-872D17.8 SIPA1L3 ZC3HAV1 AC006509.7
MSANTD1 TTC39C NANOGP1 PPP2R2C HNF4A DHX33 C6orf47 FAM124A PEX11A BICDL2 PRSS8 CYP8B1 ZDHHC8BP ZNF543 ERICH3 GRIN2A NOL9 NKX3-1 GOLPH3L SLC60A2P1 AJAP1 SLC24A2 TIMM22 ABC13-47656900H15.1 CNOT9
CTC-543D15.1 CFAP157 DNAJA2 NUDT19 ZKSCAN2 AC025335.1 DCD HOATZ RP11-722G7.1 ZNF99 STX1B UBTFL9 LRRC7 SYT16 SORD2P RP11-209M4.1 PUS7 SLC71A2 XTBD1 NUFIP1P1 STK35 ZNF317 CTB-134H23.3 TNFRSF13C NOG
HERPUD2 CIAO3 ARID3A TBXA2R FANCF FFAR4 PIM2 RPL7P32 UNGP1 RRP1B CTD-2369P2.10 METTL21EP ZNF468 LGSN TRIM59 RNF2 TRA2A APOOL EEF1A1P31 RP11-358L22.2 CLDN10 PGCKA1 CFAP206 TBP KLRA1P
